Structure: adult Drosulfakinin MP1a neuron
Species: Drosophila melanogaster
Database: Alliance of Genome Resources curated wild-type expression
Description: Adult Drosulfakinin MP1 neuron that has bilateral projections to the optic lobe (Wu et al., 2019). It crosses the midline and descends on the contralateral side of the cervical connective (Namiki et al., 2018). It has neurites in the antennal lobe, medulla, superior clamp, saddle, antennal mechanosensory and motor center, superior medial protocerebrum, superior intermediate protocerebrum, anterior ventrolateral protocerebrum, posterior ventrolateral protocerebrum, epaulette, vest, gnathal ganglion, intermediate tectulum, wing sensory neuropil, T1 median ventral association center, T2 median ventral association center and T3 median ventral association center (Namiki et al., 2018). It fasciculates with the median dorsal abdominal tract in the ventral nerve cord (Namiki et al., 2018). There is one of these cells per hemisphere (Namiki et al., 2018; Wu et al., 2019).
Identifier: FBbt:00051433
Synonyms: descending neuron of the posterior brain DNp30; DNxn044; DSKMP1A
Parent terms: is a adult antennal lobe descending neuron; is a adult Drosulfakinin MP1 neuron

Genes expressed here (1):
- Dsk (Drosulfakinin): (adult stage, in situ reporter) PMID:31628317
